Organism: Homo sapiens
Source: Harmonizome dataset HuBMAP ASCT+B Augmented with RNA-seq Coexpression
Set type: cell type
Association: gene-cell type associations from curated genetic association studies
Measurement: association by various assays and literature curation

Genes (22):
ADGRE3 CD300LB CD300LF CEACAM4 CLEC12A CSF3R FCGR3B FCN1 FPR1 FPR2 HK3 LILRA1 LILRB2 MNDA MPO NFAM1 S100A12 S100A8 S100A9 TLR8 TREM1 TYROBP

Set: Kidney_CT1_Neutrophil
